Therapeutic Target Database, successful target

Drugs by highest clinical status
Approved: LIDOFLAZINE (inhibitor)
Investigative: Dilazep (inhibitor); S6-nitrobenzyl mercaptopurine riboside (inhibitor); [3H]nitrobenzylmercaptopurine ribonucleoside (modulator); KF24345 (inhibitor); NBTGR (inhibitor); 9-Benzyl-6-(4-nitro-benzylsulfanyl)-9H-purine (inhibitor); Nitrobenzylthioinosine (inhibitor); 6-(4-Nitro-benzylsulfanyl)-9-phenethyl-9H-purine (inhibitor); N6-CYCLOPENTYLADENOSINE (inhibitor)

Function: Mediates both influx and efflux of nucleosides across the membrane (equilibrative transporter). It is sensitive to low concentrations of the inhibitor nitrobenzylmercaptopurine riboside (nbmpr) and is sodium-independent.
Synonyms: SLC29A1; Nucleoside transporter, es-type; Nucleoside transporter 1; Equilibrative nitrobenzylmercaptopurine riboside-sensitive nucleoside transporter; Equilibrative NBMPR-sensitive nucleoside transporter; ENT1
Gene: SLC29A1
Target: Solute carrier family 29 member 1 (SLC29A1)
